# PD138694

Organism: Homo sapiens
Source: Probes & Drugs

Targets (4):
- CTSB (cathepsin B): biochemical pActivity 7.35
- CTSK (cathepsin K): covalent; biochemical pActivity 7.77
- CTSL (cathepsin L): covalent; biochemical pActivity 7.77
- CTSS (cathepsin S): covalent; biochemical pActivity 7.77
